Organism: Homo sapiens
Source: Rat Genome Database disease ontology annotations
Evidence codes: EXP inferred from experiment; IAGP association of genotype and phenotype

Genes annotated directly (1):
- RPS7 (ribosomal protein S7): EXP from CTD; IAGP from ClinVar; IAGP from OMIM; 6 more

Disease: Diamond-Blackfan anemia 8
A Diamond-Blackfan anemia that has material basis in heterozygous mutation in the RPS7 gene on chromosome 2p25.3.
Identifier: DOID:0111881
Synonyms: DBA8; RPS7-RELATED CONDITION; RPS7-related Diamond-Blackfan anemia
Parent terms: is a autosomal dominant disease; is a Diamond-Blackfan anemia
